Organism: Homo sapiens
Source: Human Phenotype Ontology gene annotations

Genes with this phenotype in their diseases (59):
- LMX1B (LIM homeobox transcription factor 1 beta): Nail-patella syndrome (ORPHA:2614, occasional)
- PTBP1 (polypyrimidine tract binding protein 1): STAD syndrome (OMIM:621495, 2/23)
- MAP2K1 (mitogen-activated protein kinase kinase 1): cardiofaciocutaneous syndrome 1 (OMIM:115150, 10/19); Cardiofaciocutaneous syndrome (ORPHA:1340, occasional); Noonan syndrome 1 (OMIM:163950, 13/107)
- LARS2 (leucyl-tRNA synthetase 2, mitochondrial): Perrault syndrome 4 (OMIM:615300, 1/17)
- POR (cytochrome p450 oxidoreductase): Congenital adrenal hyperplasia due to cytochrome P450 oxidoreductase deficiency (ORPHA:95699, occasional)
- KLC4 (kinesin light chain 4): early-childhood-onset neurodegeneration with retinitis pigmentosa, sensorineural hearing loss, and demyelinating peripheral neuropathy (OMIM:621129, 2/2)
- ASPH (aspartate beta-hydroxylase): facial dysmorphism-lens dislocation-anterior segment abnormalities-spontaneous filtering blebs syndrome (OMIM:601552, 1/11)
- PTH1R (parathyroid hormone 1 receptor): Ollier disease (ORPHA:296, occasional); Eiken syndrome (ORPHA:79106, frequent)
- VPS13B (vacuolar protein sorting 13 homolog B): Cohen syndrome (ORPHA:193, frequent); Cohen syndrome (OMIM:216550)
- SHOX (SHOX homeobox): SHOX-related short stature (ORPHA:314795, very frequent)
- WNT4 (Wnt family member 4): Müllerian aplasia and hyperandrogenism (ORPHA:247768, occasional)
- NOG (noggin): tarsal-carpal coalition syndrome (OMIM:186570, occasional); multiple synostoses syndrome 1 (OMIM:186500)
- PEX5 (peroxisomal biogenesis factor 5): peroxisome biogenesis disorder 2A (Zellweger) (OMIM:214110)
- HEATR3 (HEAT repeat containing 3): Diamond-Blackfan anemia 21 (OMIM:620072, 1/6)
- FGF9 (fibroblast growth factor 9): multiple synostoses syndrome 3 (OMIM:612961)
- PRKACA (protein kinase cAMP-activated catalytic subunit alpha): Ellis-Van Creveld syndrome (ORPHA:289, occasional)
- NF1 (neurofibromin 1): neurofibromatosis-Noonan syndrome (OMIM:601321, 7/22)
- AMOTL1 (angiomotin like 1): craniofaciocardiohepatic syndrome (OMIM:621192, 1/1)
- LMBRD2 (LMBR1 domain containing 2): developmental delay with variable neurologic and brain abnormalities (OMIM:619694, 1/10)
- BCOR (BCL6 corepressor): Oculofaciocardiodental syndrome (ORPHA:2712, occasional)
- CLCF1 (cardiotrophin like cytokine factor 1): cold-induced sweating syndrome 2 (OMIM:610313, 1/1)
- SOS1 (SOS Ras/Rac guanine nucleotide exchange factor 1): Noonan syndrome 4 (OMIM:610733)
- MAPK1 (mitogen-activated protein kinase 1): Noonan syndrome 13 (OMIM:619087, 1/7)
- RSPRY1 (ring finger and SPRY domain containing 1): Progressive spondyloepimetaphyseal dysplasia-short stature-short fourth metatarsals-intellectual disability syndrome (ORPHA:457395, frequent)
- SHOC2 (SHOC2 leucine rich repeat scaffold protein): Noonan syndrome-like disorder with loose anagen hair 1 (OMIM:607721, 2/8)
- FBXO11 (F-box protein 11): intellectual developmental disorder with dysmorphic facies and behavioral abnormalities (OMIM:618089, 1/20)
- PRKACB (protein kinase cAMP-activated catalytic subunit beta): Ellis-Van Creveld syndrome (ORPHA:289, occasional)
- SIL1 (SIL1 nucleotide exchange factor): Marinesco-Sjogren syndrome (OMIM:248800)
- PTPN11 (protein tyrosine phosphatase non-receptor type 11): LEOPARD syndrome 1 (OMIM:151100); Noonan syndrome 1 (OMIM:163950, 13/107)
- EVC2 (EvC ciliary complex subunit 2): Ellis-Van Creveld syndrome (ORPHA:289, occasional)
- MOCS3 (molybdenum cofactor synthesis 3): Molybdenum cofactor deficiency, type B2 (OMIM:621373, 1/1)
- PSMD12 (proteasome 26S subunit, non-ATPase 12): 17q24.2 microdeletion syndrome (ORPHA:529962, frequent)
- KDM5C (lysine demethylase 5C): intellectual developmental disorder, X-linked, syndromic, Claes-Jensen type (OMIM:300534, 2/2)
- CBL (Cbl proto-oncogene): CBL-related disorder (OMIM:613563)
- PRMT7 (protein arginine methyltransferase 7): short stature-brachydactyly-obesity-global developmental delay syndrome (OMIM:617157, 1/6)
- PEX1 (peroxisomal biogenesis factor 1): peroxisome biogenesis disorder 1A (Zellweger) (OMIM:214100)
- GLI1 (GLI family zinc finger 1): Ellis-Van Creveld syndrome (ORPHA:289, occasional)
- SRY (sex determining region Y): 45,X/46,XY mixed gonadal dysgenesis (ORPHA:1772, occasional)
- LZTR1 (leucine zipper like post translational regulator 1): Noonan syndrome 10 (OMIM:616564, 2/7); Noonan syndrome 2 (OMIM:605275, 2/6)
- TUBB3 (tubulin beta 3 class III): Cortical dysgenesis with pontocerebellar hypoplasia due to TUBB3 mutation (ORPHA:300570, occasional)
- BRAF (B-Raf proto-oncogene, serine/threonine kinase): cardiofaciocutaneous syndrome 1 (OMIM:115150, 10/19); LEOPARD syndrome 3 (OMIM:613707, 1/1); Noonan syndrome 7 (OMIM:613706, 3/5); 2 more
- EVC (EvC ciliary complex subunit 1): Ellis-Van Creveld syndrome (ORPHA:289, occasional)
- GJA1 (gap junction protein alpha 1): oculodentodigital dysplasia (OMIM:164200)
- POP1 (POP1 ribonuclease P/MRP subunit): anauxetic dysplasia 2 (OMIM:617396)
- CUL4B (cullin 4B): X-linked intellectual disability, Cabezas type (ORPHA:85293, occasional)
- RAF1 (Raf-1 proto-oncogene, serine/threonine kinase): LEOPARD syndrome 2 (OMIM:611554); Noonan syndrome 5 (OMIM:611553, 8/23)
- DYNC2LI1 (dynein cytoplasmic 2 light intermediate chain 1): Ellis-Van Creveld syndrome (ORPHA:289, occasional)
- IDH2 (isocitrate dehydrogenase (NADP(+)) 2): Ollier disease (ORPHA:296, occasional)
- SPRED2 (sprouty related EVH1 domain containing 2): Noonan syndrome 14 (OMIM:619745, 2/4)
- IL6ST (interleukin 6 cytokine family signal transducer): immunodeficiency 94 with autoinflammation and dysmorphic facies (OMIM:619750, 1/1)
- CHST3 (carbohydrate sulfotransferase 3): CHST3-related skeletal dysplasia (ORPHA:263463, very frequent); spondyloepiphyseal dysplasia with congenital joint dislocations (OMIM:143095)
- SFRP4 (secreted frizzled related protein 4): Pyle disease (OMIM:265900, 1/4)
- BPTF (bromodomain PHD finger transcription factor): 17q24.2 microdeletion syndrome (ORPHA:529962, frequent)
- KRAS (KRas proto-oncogene, GTPase): cardiofaciocutaneous syndrome 1 (OMIM:115150, 10/19); Noonan syndrome 3 (OMIM:609942, 1/7); Cardiofaciocutaneous syndrome (ORPHA:1340, occasional)
- IDH1 (isocitrate dehydrogenase (NADP(+)) 1): Ollier disease (ORPHA:296, occasional)
- WDR11 (WD repeat domain 11): intellectual developmental disorder, autosomal recessive 78 (OMIM:620237, 2/6)
- NUP107 (nucleoporin 107): Galloway-Mowat syndrome 7 (OMIM:618348, 1/5)
- MAP2K2 (mitogen-activated protein kinase kinase 2): cardiofaciocutaneous syndrome 1 (OMIM:115150, 10/19); Cardiofaciocutaneous syndrome (ORPHA:1340, occasional)
- PEX2 (peroxisomal biogenesis factor 2): peroxisome biogenesis disorder 5A (Zellweger) (OMIM:614866)

Phenotype: Cubitus valgus
Abnormal positioning in which the elbows are turned out.
Identifier: HP:0002967
Synonyms: Outward turned elbows
Parent terms: is a Abnormal elbow morphology
